GO term: cystathionine gamma-synthase activity
Species: Saccharomyces cerevisiae S288C
Database: Gene Ontology annotations
Description: Catalysis of the reaction: L-cysteine + O-succinyl-L-homoserine = H+ + L,L-cystathionine + succinate.
Identifier: GO:0003962
Synonyms: CTT gamma synthase activity; cystathionine g-synthase activity; cystathionine gamma synthase activity; O-succinyl-L-homoserine (thiol)-lyase activity; O-succinyl-L-homoserine succinate-lyase activity
Parent terms: is a transferase activity, transferring alkyl or aryl (other than methyl) groups
Aspect: molecular function
Evidence codes: IBA biological aspect of ancestor; IEA electronic annotation; IMP mutant phenotype; RCA reviewed computational analysis

Genes annotated directly (3):
- HSU1 (cystathionine gamma-synthase): enables, IBA
- STR2 (cystathionine gamma-synthase): enables, IMP PMID:10821189; IEA; IBA; RCA (part of homocysteine metabolic process; occurs in cytosol; has input L-cysteine zwitterion; has input O-acetyl-L-homoserine zwitterion; has output acetate); 1 more
- YML082W (putative cystathionine gamma-synthase): enables, IEA; IBA
